GO term: interleukin-12 receptor activity
Species: Homo sapiens
Database: Gene Ontology annotations
Description: Combining with interleukin-12 and transmitting the signal from one side of the membrane to the other to initiate a change in cell activity.
Identifier: GO:0016517
Synonyms: IL-12 receptor activity; IL-12R
Parent terms: is a cytokine receptor activity
Aspect: molecular function
Evidence codes: IDA direct assay; IEA electronic annotation

Genes annotated directly (2):
- IL12RB1 (interleukin 12 receptor subunit beta 1): contributes to, IDA PMID:8943050
- IL12RB2 (interleukin 12 receptor subunit beta 2): enables, IEA

Complexes and other annotated entities (1):
- Interleukin-12-receptor ligand complex: enables, IDA PMID:8943050
